# loss of punctate nuclear protein localization, with protein distributed in nucleus

Organism: Schizosaccharomyces pombe
Source: PomBase single-locus phenotype annotations

A cell phenotype in which a protein that is normally localized to discrete regions in the nucleus, visible as foci or dots by microscopy, is abnormally localized such that dots cannot be observed, and the protein is instead distributed throughout the nucleus.

Genes whose perturbation gives this phenotype (8):
- raf2 (CLRC ubiquitin ligase complex subunit Raf2): raf2delta (deletion, microscopy) PMID:16157682
- clr4 (histone lysine H3-K9 methyltransferase (Suv39) Clr4): clr4-S5 (unknown, Not assayed or wild type, microscopy) PMID:8937982
- nse6 (Smc5-6 complex non-SMC subunit Nse6): nse6delta (deletion, microscopy) PMID:30348841
- brc1 (BRCT domain protein Brc1): brc1delta (deletion, microscopy) PMID:30348841
- raf1 (CLRC ubiquitin ligase complex WD repeat subunit Raf1/Dos1): raf1delta (deletion, microscopy) PMID:18957202; raf1delta (deletion, microscopy) PMID:16157682
- cdc20 (DNA polymerase epsilon catalytic subunit Cdc20): cdc20-P7 (unknown, Not assayed or wild type, Western blot assay) PMID:23267073
- rik1 (CLRC ubiquitin ligase complex WD repeat protein Rik1): rik1::LEU2 (disruption, Null, microscopy) PMID:8937982
- erh1 (protein erh1): erh1-I11R,L13R (amino_acid_mutation, Not assayed or wild type, microscopy) PMID:31974447

Identifier: FYPO:0004909
Synonyms: abolished punctate nuclear protein localization, with protein distributed in nucleus; loss of punctate nuclear protein localisation, with protein distributed in nucleus; loss of punctate nuclear protein localization, with protein dispersed through nucleus; loss of punctate nuclear protein localization, with protein distributed in nucleus, during vegetative growth; loss of punctate nuclear protein localization, with protein distributed throughout nucleus
Parent terms: is a loss of punctate nuclear protein localization
